# GABPA MCF7 HG19

Organism: Homo sapiens
Source: ChEA3, ENCODE ChIP-seq library
Content: genes bound by the factor in one ENCODE ChIP-seq experiment

Putative targets (1869):
AAGAB, AAMP, AARS2, AATF, ABCA11P, ABCA15P, ABCB7, ABCB8, ABCF2, ABHD13, ABHD17A, ABITRAM, ABRAXAS2, ABT1, ACAD10, ACBD5, ACBD6, ACER2, ACLY, ACOT8, ACOX1, ACOX3, ACP2, ACTR3, ACY1,
ACYP1, ADAM10, ADAM17, ADAT2, ADCK5, ADCY6, ADH5, ADO, ADPRS, ADSL, ADSS2, AEN, AFG2B, AGBL2, AGGF1, AGK, AGL, AGO3, AGPAT1, AIMP2, AIP, AK2, AKAP10, AKAP17A, AKAP9,
AKIRIN2, AKR1A1, AKT2, ALAD, ALDH7A1, ALG10B, ALG11, ALG12, ALG8, ALKBH2, ALKBH3, ALKBH4, ALKBH8, ALPK1, ANAPC11, ANAPC2, ANAPC4, ANKRD13C-DT, ANKRD16, ANKRD34A, ANKRD40, ANKS3, AP1G1, AP1M1, AP1M2,
AP2B1, AP5M1, APLP2, APPL1, APTX, ARB2A, ARCN1, AREL1, ARF4, ARF6, ARFGAP1, ARFIP2, ARHGEF1, ARHGEF18, ARHGEF2, ARIH2, ARL6, ARMC7, ARPC1A, ARPC2, ARV1, ASB1, ASB3, ASB6, ASB7,
ASCC2, ASTE1, ATAD1, ATF2, ATF6B, ATG14, ATG4A, ATG7, ATIC, ATM, ATP13A1, ATP5F1B, ATP5ME, ATP5MF, ATP5MF-PTCD1, ATP5MK, ATP6V0A2, ATP6V0D1, ATP6V1E1, ATP6V1H, ATP7A, ATXN10, ATXN1L, ATXN2, B3GALT4,
B3GAT3, B9D2, BABAM1, BACE2, BBS1, BBS12, BBS4, BCDIN3D, BCL2L13, BCL2L2, BCL2L2-PABPN1, BCLAF1, BDNF-AS, BHLHE40, BLCAP, BLM, BLOC1S4, BMP4, BMS1P4, BOD1L1, BORCS5, BPGM, BPNT2, BRF2, BRIX1,
BRMS1, BTF3, BTRC, BUB3, BUD13, BYSL, C1QBP, CALR3, CAP1, CARD8, CARS1, CBLL1, CBR4, CCDC134, CCDC15, CCDC150, CCDC24, CCDC25, CCDC40, CCDC51, CCDC57, CCDC6, CCDC7, CCDC82, CCNH,
CCNK, CCP110, CCPG1, CCT3, CCT4, CCT6A, CCT6B, CCT8, CCZ1, CCZ1B, CD2BP2, CD46, CDC16, CDC20, CDC26, CDC37L1, CDCA8, CDIPT, CDK11A, CDK11B, CDK20, CDK5RAP3, CDK7, CDKL3, CDKN2AIP,
CEBPZ, CENPC, CENPH, CENPK, CENPL, CENPQ, CEP135, CEP152, CEP164, CEP20, CEP55, CEP83, CEP97, CERS5, CES2, CFAP251, CFAP53, CFAP57, CHCHD2, CHCHD3, CHCHD5, CHD8, CHERP, CHM, CHMP1B,
CHMP4B, CHMP4C, CIAO1, CIAO2A, CIAO2B, CIAPIN1, CILK1, CIRSR, CIT, CLCN3, CLEC16A, CLINT1, CLNS1A, CLP1, CLUHP3, CMC1, CNKSR1, CNOT10, CNST, COA4, COASY, COG3, COG6, COG7, COIL,
COMMD2, COMMD4, COMMD6, COPB2, COPG1, COPS2, COPS4, COPS6, COPS7B, COPS9, COQ10A, COQ10B, COQ3, COQ9, COX10, COX16, COX17, COX18, COX20, COX6A1, COX7C, COX8A, CPAP, CPD, CPEB3,
CPOX, CPSF1, CPSF4, CPSF6, CPTP, CRADD, CRB3, CRBN, CREB3L4, CREM, CRK, CRLF3, CROT, CSAD, CSNK1G3, CSRNP2, CST3, CSTF2, CSTF2T, CSTF3, CTDSPL2, CTNNBL1, CTNS, CTR9, CTU1,
CUL4A, CUL9, CUTC, CWC15, CWC25, CWF19L2, CYB561D2, CYB5B, CYB5R4, CYFIP1, CYP4V2, DARS2, DBI, DBNL, DBT, DCAF10, DCAF16, DCAF17, DCDC1, DCP1A, DCP2, DCTN3, DCUN1D5, DDB1, DDOST,
DDX10, DDX19A, DDX20, DDX21, DDX23, DDX24, DDX39A, DDX46, DDX47, DDX5, DDX59, DELE1, DENND4A, DENR, DEPDC1B, DEPDC4, DEPDC5, DET1, DFFA, DHDDS, DHFR, DHODH, DHRS1, DHRS11, DHRS12,
DHX15, DHX33, DHX34, DHX57, DHX8, DIAPH3, DIS3L2, DISP1, DMAC2L, DMTF1, DMWD, DNAH7, DNAI7, DNAJA1, DNAJA3, DNAJB14, DNAJB9, DNAJC1, DNAJC10, DNAJC19, DNAJC24, DNAJC9, DNAL1, DNAL4, DNTTIP2,
DPAGT1, DPH2, DPH3, DPH7, DPP3, DPP9, DPY19L4, DR1, DRC4, DRC7, DROSHA, DSCC1, DSTYK, DTD1, DTYMK, DXO, DYNC2I2, DZANK1, DZIP3, E2F4, E4F1, EAF1, EARS2, ECD, ECI1,
EDC3, EDC4, EDEM2, EDF1, EEF1B2, EEFSEC, EFCAB7, EFL1, EIF1B, EIF1B-AS1, EIF2B1, EIF2D, EIF3D, EIF3H, EIF3I, EIF3L, EIF4EBP1, EIF4EBP2, EIF4EBP3, EIF6, EIPR1, ELAC1, ELAC2, ELMO2, ELMOD2,
ELOC, ELOF1, ELP1, ELP3, EMB, EMC4, EMC9, EME1, ENDOV, ENOX2, ENPP5, ENTPD3-AS1, ERBB2, ERBIN, ERCC1, ERCC4, ERCC5, ERGIC1, ERGIC3, ERI1, ERI2, ERLEC1, ERLIN2, ERP29, ESYT1,
ESYT3, ETF1, ETFDH, ETFRF1, EXO1, EXOC2, EXOC3, EXOC4, EXOC5, EXOSC3, EXOSC6, FADD, FAF1, FAF2, FAM111A, FAM114A2, FAM120AOS, FAM149B1, FAM32A, FAM50B, FAM86HP, FAM8A1, FAN1, FANCD2, FANCG,
FANCL, FARSA, FASTKD3, FASTKD4, FASTKD5, FAU, FBXL14, FBXL18, FBXL8, FBXO38, FBXO43, FBXO46, FBXW2, FBXW4, FBXW8, FBXW9, FDPS, FDX2, FEM1B, FIBP, FICD, FKBPL, FKTN, FLAD1, FLVCR1-DT,
FOXRED1, FRA10AC1, FRG1, FRG1BP, FSIP1, FTSJ1, FUCA1, FUT4, FUZ, FYCO1, FYRD1, G2E3, G3BP2, G6PC3, GABARAPL2, GABPB1-IT1, GAK, GALK2, GANAB, GAPVD1, GAR1, GATB, GBF1, GCC1, GCC2,
GDAP1, GEMIN2, GEMIN6, GEMIN8, GFM2, GFUS, GGCT, GGT7, GHDC, GLT8D1, GLYCTK, GM2A, GNAI3, GNAS-AS1, GNL2, GNL3, GNPAT, GNPDA2, GOLGA1, GOLGA5, GOLM2, GOLPH3L, GON4L, GORAB, GOSR1,
GPAA1, GPALPP1, GPATCH11, GPATCH2, GPATCH4, GPATCH8, GPKOW, GPR108, GPR180, GPS2, GRPEL2, GRSF1, GSTCD, GSTM4, GTF2A1, GTF2F1, GTF3C5, GTF3C6, GTPBP10, GTPBP4, GUK1, GUSBP1, GUSBP4, H2AX, H4C3,
H4C8, HACL1, HARS1, HARS2, HAX1, HCG25, HDHD2, HEATR1, HEATR5B, HEBP2, HELB, HELQ, HERPUD2, HIF1AN, HIGD2A, HIGD2B, HLTF, HMG20A, HMGCS1, HMGXB3, HMOX2, HNRNPA1L2, HNRNPA3, HNRNPF, HNRNPR,
HPD, HPS6, HSBP1, HSD17B10, HSPA14, HSPBAP1, HSPE1, HSPE1-MOB4, HUS1, IARS1, IARS2, IDH3B, IDUA, IFITM2, IFT27, IFT43, IFT46, IFT56, IFT70A, IFT80, IFT81, IFT88, IK, IL11RA, IMPACT,
ING1, ING4, INO80B, INO80B-WBP1, INO80E, INPP5K, INTS11, INTS12, INTS5, INTS7, INTS9, IPO7, IPPK, IQCB1, IQCH, IQGAP3, IQUB, IREB2, IRX3, ITFG1, ITFG2, ITPA, JKAMP, JMJD8, JPX,
JRK, JRKL, JUNB, KATNIP, KBTBD4, KBTBD6, KBTBD7, KCTD5, KDM5A, KDM5C, KIAA0319L, KIAA0825, KIAA1586, KIF11, KIF14, KIF18A, KIF22, KIF23, KIF24, KIF27, KIF2C, KIF3B, KIF4A, KITLG, KLHDC4,
KLHL20, KLHL24, KLHL28, KNTC1, KRABD4, KRABD5, KRR1, KRT10-AS1, KRT18, KRTCAP2, KRTCAP3, KTI12, KXD1, LACTB2, LARP4, LARS1, LAS1L, LCMT1, LCMT2, LDAF1, LEMD2, LEMD3, LENG1, LEPROTL1, LHX2,
LIG4, LIN37, LIN7C, LIPH, LLPH, LMBRD2, LOH12CR2, LONP2, LRCH3, LRRC49, LRRC58, LRRC61, LRRCC1, LRSAM1, LRWD1, LSM10, LSM3, LSM4, LTN1, LTV1, LUC7L, LYAR, LYPLA2, LYRM2, M6PR,
MADD, MAF1, MAGED1, MAGEH1, MAK16, MANSC1, MAP2K6, MAP3K13, MAP3K7, MAPKAP1, MARCHF5, MARF1, MARS1, MBTPS2, MCAT, MCF2L, MCM3, MCM6, MCM8, MCPH1, MCRS1, MCU, MDH1, MDM2, MDM4,
MDN1, ME2, MED1, MED11, MED15, MED17, MED18, MED20, MED29, MED30, MED31, MED4, MED8, MEGF8, MELK, MEPCE, METTL14, METTL15, METTL18, METTL2A, METTL2B, METTL6, MFAP1, MFAP3, MFN1,
MFSD1, MIB2, MICOS10, MIEF1, MIGA1, MINDY3, MIR1539, MIR3655, MIR3928, MIR4453HG, MIR4519, MIR4530, MIR4664, MIR4707, MIR4734, MKRN2, MLH1, MLX, MMAA, MMS22L, MMUT, MNAT1, MOAP1, MOGS, MON1B,
MORC3, MORN2, MPV17, MRM1, MRPL1, MRPL12, MRPL17, MRPL20, MRPL24, MRPL27, MRPL3, MRPL33, MRPL35, MRPL38, MRPL39, MRPL43, MRPL46, MRPL47, MRPL50, MRPL52, MRPL58, MRPS11, MRPS12, MRPS16, MRPS18A,
MRPS21, MRPS23, MRPS26, MRPS27, MRPS31, MRTO4, MSH2, MSRB1, MTERF1, MTF1, MTFR2, MTG2, MTMR14, MTMR6, MTMR9, MTR, MTRF1, MTRR, MUL1, MUS81, MYBBP1A, NAA35, NAA38, NABP2, NARS1,
NASP, NAT14, NAXD, NCAPH2, NCBP1, NCK1, NCSTN, NDC1, NDOR1, NDUFA1, NDUFA12, NDUFA13, NDUFA2, NDUFAB1, NDUFAF1, NDUFAF4, NDUFB5, NDUFB6, NDUFB7, NDUFS3, NDUFS8, NDUFV1, NECAP1, NEDD1, NEK11,
NEK9, NEMF, NEMP1, NEU1, NEU3, NF1, NF2, NFATC2IP, NFKB2, NFS1, NFXL1, NGDN, NIPA2, NIPAL3, NIT1, NKAP, NKAPP1, NME1, NME1-NME2, NMT1, NOAZFP, NOC3L, NOD1, NOL12, NOL6,
NOL8, NOP10, NOP14, NOP53, NOP58, NPC1, NPL, NPLOC4, NPM3, NPRL2, NR1H2, NRBP1, NSA2, NSD3, NSL1, NSMCE1, NSUN3, NSUN6, NTAQ1, NTHL1, NUB1, NUDCD1, NUDCD3, NUDT13, NUDT21,
NUDT22, NUDT5, NUDT9, NUF2, NUP107, NUP155, NUP214, NUP42, NUP98, NUS1, NXT1, OBI1, OCIAD2, ODAD4, ODF2, OFD1, OGG1, OLA1, OMA1, OPA1, ORC3, ORC5, ORMDL2, ORMDL3, OSBPL11,
OSBPL7, OSBPL8, OSTC, OTUD6B, PAFAH1B2, PAFAH2, PAK2, PAN2, PANK3, PANX1, PAPOLA, PARK7, PARN, PARS2, PAXBP1-AS1, PBRM1, PCCA, PCED1A, PCID2, PCYT1A, PDAP1, PDCD11, PDCD7, PDE12, PDF,
PDIA4, PDIA6, PDPK1, PDS5A, PDS5B, PDZD11, PELI1, PEX11A, PEX12, PEX3, PEX6, PEX7, PFDN2, PFDN5, PGAP2, PGAP3, PGBD4, PGGT1B, PGK1, PGS1, PHAX, PHF13, PHKB, PHLDA1, PHOSPHO2,
PIBF1, PICK1, PIGA, PIGC, PIGG, PIGL, PIGU, PIGY, PIH1D1, PIH1D2, PIK3C3, PIKFYVE, PILRB, PINX1, PIP4K2B, PIP4K2C, PJA1, PLD3, PLEKHA3, PLEKHM3, PLK4, PLPBP, PML, PMS1, PMS2,
PMS2P3, PNPLA4, PNPO, POFUT2, POFUT3, POGLUT1, POLA1, POLD3, POLE, POLG2, POLL, POLM, POLR2B, POLR2C, POLR2D, POLR2F, POLR2J4, POLR2M, POLR3A, POLR3E, POM121, POP1, POP4, POP5, POT1,
PPHLN1, PPID, PPIE, PPIL4, PPM1G, PPP1R12B, PPP2CB, PPP2R3C, PPWD1, PRAME, PRCC, PRDM15, PRKD2, PRMT7, PRP4K, PRPF19, PRPF38A, PRPF4, PRPF8, PRR14L, PSMA5, PSMC3, PSMC3IP, PSMC4, PSMD11,
PSMD2, PSMD7, PSMD8, PSME3, PSME3IP1, PSMG3-AS1, PSPH, PTAR1, PTCD1, PTCD2, PTK2B, PTPN23, PTPN6, PTS, PUS1, PUS3, PWP1, PYCR2, PYGO2, PYROXD2, QARS, RAB14, RAB25, RAB3GAP2, RAB4B,
RAB4B-EGLN2, RABEPK, RABGAP1, RABGEF1, RABGGTA, RAC1, RACK1, RAD1, RAD18, RAD23A, RAD52, RAD54L, RALA, RALGAPB, RALY, RAMAC, RANBP10, RAP1B, RARS2, RBAK, RBBP9, RBM19, RBM25, RBM3, RBM34,
RBM48, RBM8A, RBMX, RBSN, RCC1, RCHY1, RDH14, RECQL, REPS1, RER1, RETREG3, RFC3, RFC5, RFESD, RGS5, RHBDD2, RHOT2, RIN1, RING1, RIPK2, RIPK4, RMI2, RMND1, RMND5B, RNF113A,
RNF121, RNF123, RNF135, RNF144B, RNF185, RNF20, RNF207, RNF216, RNF216P1, RNF44, RNFT2, RNGTT, RNMT, RNU12, ROMO1, RPA2, RPE, RPF1, RPF2, RPGR, RPL12, RPL13, RPL18, RPL18A, RPL23,
RPL23AP53, RPL27, RPL3, RPL31, RPL32, RPL34, RPL36, RPL37, RPL37A, RPL39L, RPL8, RPLP1, RPRD1B, RPS10, RPS10-NUDT3, RPS11, RPS13, RPS15, RPS19, RPS19BP1, RPS2, RPS21, RPS23, RPS27, RPS27L,
RPS3A, RPS6, RPS6KB2, RPS6KC1, RPSA, RRAGA, RRM1, RRM2B, RRN3, RRP15, RRP8, RTCA, RTL8C, RWDD2A, RWDD2B, S100A13, SAAL1, SAE1, SAMM50, SAP30BP, SAP30L-AS1, SAR1B, SARS1, SART1, SASS6,
SAT1, SAXO6, SBNO2, SCAND2P, SCAND3, SCARNA2, SCFD2, SCLT1, SCRN2, SCRN3, SDAD1, SDF2, SDF2L1, SDF4, SDHAF2, SDHB, SDHC, SDHD, SDR42E1, SDSL, SEC14L1, SEC24A, SEC24C, SEC31A, SEC61G,
SECISBP2, SEL1L, SELENOK, SELENOO, SEM1, SENP2, SENP3, SENP3-EIF4A1, SENP5, SEPTIN10, SEPTIN2, SEPTIN7P2, SETD6, SETDB2, SF3A1, SF3B1, SF3B2, SF3B5, SFT2D1, SGO1, SGO2, SGTA, SH2B1, SHISA5, SHKBP1,
SIAH2, SIRT2, SIRT7, SLC12A2-DT, SLC20A2, SLC25A15, SLC25A16, SLC25A17, SLC25A19, SLC25A20, SLC25A3, SLC25A46, SLC25A5-AS1, SLC25A53, SLC30A9, SLC33A1, SLC35A1, SLC35A3, SLC35A4, SLC35B4, SLC35D2, SLC35E3, SLC37A3, SLC38A6, SLC38A9,
SLC5A6, SLC60A2, SLC7A6OS, SLC9B1, SLF1, SLX9, SMAD4, SMAP1, SMAP2, SMARCD1, SMARCE1, SMC2, SMC4, SMCHD1, SMIM26, SMPD1, SNAPC1, SNAPIN, SNF8, SNHG20, SNHG3, SNHG8, SNHG9, SNRNP200, SNRNP27,
SNRNP40, SNRNP70, SNRPA, SNRPB2, SNRPD2, SNU13, SNX14, SNX3, SP110, SP140L, SPA17, SPATA24, SPC25, SPHK2, SPIN2B, SPIN3, SPPL2A, SPRYD3, SPSB2, SPTLC2, SPTY2D1, SREK1IP1, SRFBP1, SRP14, SRPRA,
SRRM2, SRSF1, SRSF4, SSBP1, SSNA1, SSR1, SSR2, SSR3, SSRP1, ST20, ST3GAL1, STAT1, STK16, STK36, STK38L, STK4, STMN3, STN1, STOML1, STRADA, STRAP, STX18-AS1, STYX, STYXL1, SUCLG2,
SUGT1P3, SUPT5H, SURF1, SURF2, SVOP, SWT1, SYAP1, SYF2, SYNJ1, SYNJ2BP, SYNJ2BP-COX16, SYNRG, SYS1-DBNDD2, SYT11, SZT2, TADA1, TAF10, TAF12, TAF13, TAF1A, TAF1B, TAF1D, TAF2, TAF5, TAF7,
TAMM41, TANGO6, TARS1, TARS2, TBC1D12, TBC1D13, TBC1D15, TBC1D19, TBC1D22A, TBC1D31, TBC1D7, TBCCD1, TBCE, TBCEL, TCEA1, TCERG1, TDP2, TECPR1, TEFM, TEP1, TERF1, TERF2, TES, TEX10, TFAM,
TFB1M, TFB2M, TFF3, TFG, TFIP11, TGS1, THADA, THAP1, THAP2, THAP3, THAP5, THAP6, THAP7, THAP7-AS1, THAP9, THOC2, THOC5, THOC6, THSD1P1, THUMPD3, TIAL1, TIMELESS, TIMM10, TIMM10B, TIMM17A,
TIMM8B, TIMMDC1, TIPARP, TIPIN, TKFC, TLNRD1, TM7SF3, TM9SF1, TM9SF2, TMA7, TMC4, TMCO1, TMED10, TMED2, TMED3, TMEM101, TMEM102, TMEM116, TMEM120A, TMEM126A, TMEM126B, TMEM128, TMEM129, TMEM167A, TMEM167B,
TMEM175, TMEM184C, TMEM185B, TMEM186, TMEM203, TMEM208, TMEM35B, TMEM39B, TMEM41B, TMEM53, TMEM60, TMEM68, TMEM79, TMEM94, TMF1, TMLHE, TMUB1, TMUB2, TMX3, TNKS, TOB2P1, TOMM22, TOP3B, TOR1A, TOR1AIP2,
TOR3A, TP53TG1, TPK1, TPT1, TRAF1, TRAF2, TRAF6, TRAFD1, TRAIP, TRAPPC11, TRAPPC4, TRIM11, TRIM4, TRIM41, TRIM44, TRIM56, TRIP11, TRIP4, TRMT10B, TRMT10C, TRMT112, TRMT13, TRMT1L, TRMT2A, TRMT5,
TRMT61A, TRPT1, TSC22D4, TSFM, TSG101, TSNAX, TSNAX-DISC1, TSPAN6, TTC1, TTC14, TTC23L, TTC28-AS1, TTC33, TTC4, TTI1, TTLL1, TTLL5, TUBA1C, TUBGCP3, TUBGCP4, TUBGCP6, TUSC2, TUSC3, TVP23B, TWF1,
TXLNG, TXNL1, TYK2, TYW1, TYW3, U2SURP, UBA2, UBA52, UBA6-DT, UBE2B, UBE2D1, UBE2F, UBE2F-SCLY, UBE2G1, UBE2G2, UBE2J2, UBE2L3, UBE2V2, UBE3B, UBE4A, UBL5, UBL7, UBOX5, UBR1, UBR2,
UBXN1, UBXN2B, UBXN4, UBXN6, UBXN8, UCK1, UCKL1, UEVLD, UFL1, UFM1, UGGT1, UGGT2, ULK4, UMPS, UNC45A, UPF2, UPF3B, UQCRFS1, UQCRQ, URB2, URM1, USE1, USF1, USP11, USP24,
USP30, USP33, USP38, USP4, USP8, UTP14A, UTP20, UTP23, UTP25, UTP3, UTP6, VAC14, VAMP3, VCF1, VCF2, VCPIP1, VEZF1, VMA21, VPS11, VPS16, VPS18, VPS26C, VPS33A, VPS33B, VPS37B,
VPS37C, VPS39, VPS41, VPS4B, VPS53, VPS72, VRK3, VTA1, VTI1A, VWA8, WARS1, WASHC5, WBP11, WDFY3-AS2, WDR18, WDR31, WDR35, WDR37, WDR43, WDR48, WDR53, WDR55, WDR76, WDR83OS, WDR93,
WHRN, WIPF2, WRAP73, WWOX, WWP2, XAB2, XKR9, XPNPEP3, XRCC2, XRCC4, XRCC5, XTBD1, YAE1, YBEY, YIPF1, YIPF2, YIPF3, YJU2, YJU2B, YKT6, YTHDF3, YWHAB, ZBBX, ZBED8L, ZBTB17,
ZBTB26, ZBTB3, ZBTB37, ZBTB48, ZBTB49, ZC3H10, ZC3H15, ZC3HC1, ZCCHC4, ZCCHC7, ZCCHC9, ZCRB1, ZDBF2, ZDHHC13, ZDHHC21, ZDHHC6, ZER1, ZFAT, ZFP14, ZFP3, ZFYVE1, ZFYVE26, ZG16B, ZKSCAN3, ZKSCAN4,
ZKSCAN8, ZMAT2, ZMPSTE24, ZMYM5, ZNF101, ZNF112, ZNF121, ZNF138, ZNF142, ZNF155, ZNF16, ZNF169, ZNF17, ZNF180, ZNF2, ZNF202, ZNF205, ZNF211, ZNF213, ZNF22, ZNF221, ZNF222, ZNF224, ZNF225, ZNF227,
ZNF229, ZNF230, ZNF233, ZNF234, ZNF235, ZNF239, ZNF251, ZNF256, ZNF266, ZNF267, ZNF268, ZNF271P, ZNF274, ZNF283, ZNF284, ZNF285, ZNF304, ZNF317, ZNF324, ZNF324B, ZNF333, ZNF335, ZNF337, ZNF34, ZNF343,
ZNF35, ZNF354B, ZNF396, ZNF397, ZNF408, ZNF416, ZNF417, ZNF418, ZNF419, ZNF43, ZNF430, ZNF431, ZNF432, ZNF44, ZNF441, ZNF443, ZNF45, ZNF451, ZNF461, ZNF48, ZNF484, ZNF492, ZNF493, ZNF500, ZNF506,
ZNF510, ZNF511, ZNF512, ZNF517, ZNF525, ZNF528, ZNF530, ZNF543, ZNF546, ZNF548, ZNF549, ZNF551, ZNF552, ZNF561, ZNF562, ZNF568, ZNF569, ZNF573, ZNF580, ZNF581, ZNF585A, ZNF585B, ZNF586, ZNF587, ZNF593,
ZNF594, ZNF595, ZNF599, ZNF600, ZNF605, ZNF610, ZNF611, ZNF619, ZNF620, ZNF625, ZNF625-ZNF20, ZNF628, ZNF674, ZNF680, ZNF682, ZNF684, ZNF689, ZNF691, ZNF695, ZNF7, ZNF700, ZNF708, ZNF718, ZNF724, ZNF726,
ZNF749, ZNF766, ZNF767P, ZNF770, ZNF772, ZNF773, ZNF774, ZNF776, ZNF780B, ZNF785, ZNF789, ZNF79, ZNF792, ZNF799, ZNF805, ZNF808, ZNF81, ZNF814, ZNF815P, ZNF816, ZNF816-ZNF321P, ZNF829, ZNF830, ZNF84, ZNF846,
ZNF85, ZNF875, ZNF91, ZNF98, ZNHIT3, ZNHIT6, ZPBP, ZPR1, ZRANB2, ZRSR2, ZSCAN16, ZSCAN20, ZSCAN21, ZSCAN25, ZSCAN32, ZSCAN9, ZSWIM6, ZWILCH, ZZEF1
